Organism: Homo sapiens
Source: miEAA, GO Annotations indirect mature

microRNAs (323):
hsa-miR-8066, hsa-miR-204-5p, hsa-miR-627-3p, hsa-miR-4802-3p, hsa-miR-6873-3p, hsa-miR-548f-3p, hsa-miR-548az-5p, hsa-miR-6082, hsa-miR-3163, hsa-miR-9-3p, hsa-miR-30d-5p, hsa-miR-576-3p, hsa-miR-20a-5p, hsa-miR-507, hsa-miR-448, hsa-miR-3622b-5p, hsa-miR-4428, hsa-miR-455-5p, hsa-miR-6843-3p, hsa-miR-221-5p, hsa-miR-10b-5p, hsa-miR-618, hsa-miR-596, hsa-miR-4701-5p, hsa-miR-212-3p,
hsa-miR-106a-5p, hsa-miR-20a-3p, hsa-miR-6789-5p, hsa-miR-548e-3p, hsa-miR-4795-5p, hsa-miR-526b-3p, hsa-miR-940, hsa-miR-302d-5p, hsa-miR-548h-3p, hsa-miR-6781-5p, hsa-miR-3613-3p, hsa-miR-450b-5p, hsa-miR-6743-5p, hsa-miR-4435, hsa-miR-98-5p, hsa-miR-29b-3p, hsa-miR-6085, hsa-miR-6777-3p, hsa-miR-4516, hsa-miR-489-3p, hsa-miR-4475, hsa-miR-338-3p, hsa-miR-181d-5p, hsa-miR-128-2-5p, hsa-miR-153-3p,
hsa-miR-4282, hsa-miR-8085, hsa-miR-548aj-3p, hsa-miR-4659b-3p, hsa-miR-363-3p, hsa-miR-299-5p, hsa-miR-24-3p, hsa-miR-339-5p, hsa-miR-6845-3p, hsa-miR-6749-3p, hsa-miR-4295, hsa-miR-4255, hsa-miR-3689d, hsa-miR-548bb-3p, hsa-miR-7847-3p, hsa-miR-6870-5p, hsa-miR-30a-5p, hsa-miR-548ah-3p, hsa-miR-22-5p, hsa-miR-140-5p, hsa-miR-151a-5p, hsa-miR-27b-3p, hsa-miR-129-1-3p, hsa-miR-548c-3p, hsa-miR-6779-3p,
hsa-miR-4302, hsa-miR-1251-5p, hsa-miR-3129-3p, hsa-miR-3158-5p, hsa-miR-3134, hsa-miR-573, hsa-miR-129-5p, hsa-miR-3124-3p, hsa-miR-1193, hsa-miR-548ac, hsa-miR-301a-3p, hsa-miR-21-3p, hsa-miR-6851-5p, hsa-miR-4776-3p, hsa-miR-4307, hsa-miR-4270, hsa-miR-550a-5p, hsa-miR-4262, hsa-miR-4441, hsa-miR-95-5p, hsa-miR-197-3p, hsa-miR-140-3p, hsa-miR-376a-5p, hsa-miR-513c-3p, hsa-miR-5703,
hsa-miR-4672, hsa-miR-4276, hsa-miR-367-3p, hsa-miR-92b-3p, hsa-miR-3065-5p, hsa-miR-557, hsa-miR-548am-3p, hsa-miR-3658, hsa-miR-6882-5p, hsa-miR-7109-3p, hsa-miR-1279, hsa-miR-499b-5p, hsa-miR-1912-3p, hsa-miR-128-3p, hsa-miR-514a-5p, hsa-miR-409-3p, hsa-miR-193a-3p, hsa-miR-885-5p, hsa-miR-6817-3p, hsa-miR-2392, hsa-miR-211-5p, hsa-miR-6813-5p, hsa-miR-181b-5p, hsa-miR-4790-5p, hsa-miR-466,
hsa-miR-1271-3p, hsa-miR-6756-3p, hsa-miR-129-2-3p, hsa-miR-191-5p, hsa-miR-548az-3p, hsa-miR-548g-5p, hsa-miR-6731-5p, hsa-miR-185-3p, hsa-miR-432-3p, hsa-miR-4470, hsa-miR-340-5p, hsa-miR-4278, hsa-miR-4528, hsa-miR-181a-5p, hsa-miR-6809-3p, hsa-miR-6895-3p, hsa-miR-92a-3p, hsa-miR-329-3p, hsa-miR-4763-3p, hsa-miR-4789-3p, hsa-miR-7111-5p, hsa-miR-3189-5p, hsa-miR-4688, hsa-miR-3529-3p, hsa-miR-5698,
hsa-miR-148b-3p, hsa-miR-145-5p, hsa-miR-2116-5p, hsa-miR-96-5p, hsa-miR-8073, hsa-miR-1267, hsa-miR-519d-3p, hsa-miR-558, hsa-miR-6795-5p, hsa-miR-519b-3p, hsa-miR-6894-5p, hsa-miR-6754-5p, hsa-miR-3666, hsa-miR-138-5p, hsa-miR-561-3p, hsa-miR-4687-5p, hsa-miR-17-5p, hsa-miR-4659a-5p, hsa-miR-221-3p, hsa-miR-1295b-5p, hsa-miR-136-3p, hsa-miR-30d-3p, hsa-miR-320e, hsa-miR-3680-3p, hsa-miR-369-3p,
hsa-miR-942-5p, hsa-miR-2681-5p, hsa-miR-122b-3p, hsa-miR-4272, hsa-miR-181c-5p, hsa-miR-20b-5p, hsa-miR-30e-5p, hsa-miR-6132, hsa-miR-548f-5p, hsa-miR-1252-3p, hsa-miR-548z, hsa-miR-548x-5p, hsa-miR-4656, hsa-miR-6722-3p, hsa-let-7i-5p, hsa-miR-107, hsa-miR-130b-3p, hsa-miR-374a-5p, hsa-miR-133a-3p, hsa-miR-93-5p, hsa-miR-3175, hsa-miR-1252-5p, hsa-miR-6893-5p, hsa-miR-4659a-3p, hsa-miR-335-5p,
hsa-miR-548aq-3p, hsa-miR-4723-5p, hsa-miR-6848-3p, hsa-miR-519a-3p, hsa-miR-4304, hsa-miR-6808-5p, hsa-miR-548e-5p, hsa-miR-548s, hsa-miR-8485, hsa-miR-548aw, hsa-miR-543, hsa-miR-548a-3p, hsa-miR-7844-5p, hsa-miR-588, hsa-miR-1207-5p, hsa-miR-7845-5p, hsa-miR-548d-3p, hsa-miR-25-3p, hsa-miR-7110-3p, hsa-let-7e-5p, hsa-miR-6885-3p, hsa-miR-6884-3p, hsa-miR-4768-5p, hsa-miR-6853-5p, hsa-miR-130b-5p,
hsa-miR-602, hsa-miR-4760-5p, hsa-miR-513a-3p, hsa-miR-6832-3p, hsa-miR-4720-5p, hsa-miR-5583-5p, hsa-miR-1909-3p, hsa-miR-550b-2-5p, hsa-miR-3606-3p, hsa-miR-4698, hsa-miR-539-5p, hsa-miR-223-3p, hsa-miR-1292-5p, hsa-miR-4778-3p, hsa-miR-33a-3p, hsa-miR-5011-5p, hsa-miR-548at-5p, hsa-miR-1-3p, hsa-miR-548ar-3p, hsa-miR-19a-3p, hsa-miR-765, hsa-miR-32-5p, hsa-miR-370-3p, hsa-miR-1976, hsa-miR-4632-3p,
hsa-miR-548aj-5p, hsa-miR-3941, hsa-miR-5571-5p, hsa-miR-766-5p, hsa-miR-7854-3p, hsa-miR-5590-5p, hsa-miR-548ae-3p, hsa-miR-6733-3p, hsa-miR-548j-3p, hsa-miR-4531, hsa-miR-7154-3p, hsa-miR-106b-5p, hsa-miR-4279, hsa-miR-31-5p, hsa-miR-7159-5p, hsa-miR-7-5p, hsa-miR-6887-5p, hsa-miR-6836-5p, hsa-miR-6499-5p, hsa-miR-4499, hsa-miR-6824-5p, hsa-miR-3616-5p, hsa-miR-9-5p, hsa-miR-30a-3p, hsa-miR-133a-5p,
hsa-miR-193b-3p, hsa-miR-8061, hsa-miR-6833-3p, hsa-miR-519c-3p, hsa-miR-6875-3p, hsa-miR-548t-5p, hsa-miR-181d-3p, hsa-miR-3187-3p, hsa-miR-30b-5p, hsa-miR-5582-3p, hsa-miR-128-1-5p, hsa-miR-132-3p, hsa-miR-3618, hsa-miR-30e-3p, hsa-miR-6740-5p, hsa-miR-5588-5p, hsa-miR-555, hsa-miR-4724-5p, hsa-miR-4315, hsa-miR-5190, hsa-miR-139-3p, hsa-miR-4659b-5p, hsa-miR-190a-3p, hsa-miR-410-3p, hsa-miR-27a-3p,
hsa-miR-1287-3p, hsa-miR-3662, hsa-miR-19b-3p, hsa-miR-548x-3p, hsa-miR-3127-3p, hsa-miR-301b-3p, hsa-miR-5684, hsa-miR-302b-5p, hsa-miR-1468-3p, hsa-miR-362-3p, hsa-miR-4753-3p, hsa-miR-505-3p, hsa-miR-603, hsa-miR-1253, hsa-miR-4799-3p, hsa-miR-130a-3p, hsa-miR-6886-3p, hsa-miR-550a-3-5p, hsa-miR-454-3p, hsa-miR-4434, hsa-miR-203a-5p, hsa-miR-548an, hsa-miR-30c-5p

microRNA set: sympathetic nervous system development (GO:0048485)
